Organism: Drosophila melanogaster
Source: Alliance of Genome Resources disease annotations
Evidence codes: IEA electronic annotation

Associated genes (24):
- Dif (Dorsal-related immunity factor): marker via orthology, IEA based on RELA (Hsa)
- Jra (Jun-related antigen): marker via orthology, IEA based on JUN (Hsa)
- tai (taiman): implicated via orthology, IEA based on NCOA2 (Hsa)
- Akt (Akt kinase): implicated via orthology, IEA based on AKT1 (Hsa), AKT2 (Hsa), AKT3 (Hsa)
- Pvr (PDGF- and VEGF-receptor related): marker via orthology, IEA based on KDR (Hsa), Kdr (Rno), PDGFRA (Hsa)
- Pal2 (Peptidyl-alpha-hydroxyglycine-alpha-amidating lyase 2): marker via orthology, IEA based on PAM (Hsa)
- Tsp96F (Tetraspanin 96F): implicated via orthology, IEA based on CD9 (Hsa)
- drk (downstream of receptor kinase): implicated via orthology, IEA based on GRB2 (Hsa)
- Ilk (Integrin linked kinase): marker via orthology, IEA based on ILK (Hsa)
- Amph (Amphiphysin): implicated via orthology, IEA based on BIN1 (Hsa)
- Dsor1 (Downstream of raf1): implicated via orthology, IEA based on Map2k1 (Rno)
- Raf (Raf oncogene): implicated via orthology, IEA based on BRAF (Hsa), RAF1 (Hsa)
- cact (cactus): marker via orthology, IEA based on NFKBIA (Hsa)
- Pkcdelta (Protein kinase C delta): marker via orthology, IEA based on Prkcq (Rno)
- Myc (Myc): implicated via orthology, IEA based on MYC (Hsa)
- InR (Insulin-like receptor): implicated via orthology, IEA based on IGF1R (Hsa), INSR (Hsa), Igf1r (Rno)
- Pi3K92E (Phosphatidylinositol 3-kinase 92E): implicated via orthology, IEA based on PIK3CB (Hsa)
- dl (dorsal): marker via orthology, IEA based on RELA (Hsa)
- rl (rolled): implicated via orthology, IEA based on MAPK1 (Hsa)
- Pal1 (Peptidyl-alpha-hydroxyglycine-alpha-amidating lyase 1): marker via orthology, IEA based on PAM (Hsa)
- Pvf1 (PDGF- and VEGF-related factor 1): marker via orthology, IEA based on PDGFA (Hsa)
- IKKbeta (I-kappaB kinase beta): implicated via orthology, IEA based on IKBKB (Hsa)
- CycB (Cyclin B): marker via orthology, IEA based on CCNB1 (Hsa)
- AdipoR (Adiponectin receptor): implicated via orthology, IEA based on ADIPOR1 (Hsa)

Disease: prostate adenocarcinoma
A prostate carcinoma that derives from epithelial cells of glandular origin.
Identifier: DOID:2526
Synonyms: adenocarcinoma of prostate; prostatic adenocarcinoma
Parent terms: is a prostate carcinoma; is a adenocarcinoma
